Organism: Arabidopsis thaliana
Source: Plant Cistrome DAP-seq (O'Malley et al. 2016)
Assay: DAP-seq on native, methylated leaf genomic DNA
Peaks: 2324
Target rule: peak summit from 1,000 bp upstream to 200 bp downstream of the gene start

Genes with a peak near their start (1150):
AAE5, AAH, AAPT1, ABCB2, ABCC14, ABCD1, ABCF2, ABCG16, ABCG33, ABCG38, ABCG7, ABI5, ABIL1, ACS11, ACX5, ADK, AFP1, AFP2, AFP3, AGD6, AGD7, AGL101, AGL17, AGL67, AGL94,
AGP2, AHL18, AIB, AK-HSDH I, ALDH3H1, AOC2, AOC3, AOX1A, APC3, APPR6, APX3, ARA-2, ARF11, ARF16, ARF18, ARL2, ARLA1C, ARPC3, ASG1, ASG4, ASL1, AT1G01240, AT1G01471, AT1G01500, AT1G02660,
AT1G02670, AT1G02990, AT1G03280, AT1G03610, AT1G03982, AT1G03990, AT1G04560, AT1G04680, AT1G04985, AT1G05340, AT1G05835, AT1G06590, AT1G06610, AT1G06620, AT1G06923, AT1G07080, AT1G07175, AT1G07470, AT1G07500, AT1G07740, AT1G07985, AT1G09500, AT1G09665, AT1G09750, AT1G09870,
AT1G10580, AT1G11470, AT1G11700, AT1G11960, AT1G11970, AT1G12030, AT1G12120, AT1G12130, AT1G12250, AT1G12630, AT1G14010, AT1G14020, AT1G14160, AT1G14330, AT1G14755, AT1G14940, AT1G14950, AT1G15180, AT1G15590, AT1G16290, AT1G16740, AT1G17330, AT1G17620, AT1G18735, AT1G18940,
AT1G19000, AT1G19200, AT1G19320, AT1G19490, AT1G19970, AT1G19980, AT1G20670, AT1G20870, AT1G20875, AT1G21920, AT1G21975, AT1G22600, AT1G24320, AT1G24330, AT1G25240, AT1G26740, AT1G26771, AT1G26795, AT1G26930, AT1G27050, AT1G27461, AT1G27700, AT1G27710, AT1G27990, AT1G28395,
AT1G28530, AT1G28540, AT1G29785, AT1G29790, AT1G30130, AT1G30580, AT1G30630, AT1G30640, AT1G31050, AT1G31410, AT1G31710, AT1G31790, AT1G31920, AT1G32190, AT1G33170, AT1G33290, AT1G33590, AT1G35430, AT1G42440, AT1G44820, AT1G47970, AT1G49610, AT1G51400, AT1G52325, AT1G52430,
AT1G52710, AT1G52720, AT1G54095, AT1G55265, AT1G55365, AT1G56165, AT1G56460, AT1G59860, AT1G60200, AT1G60610, AT1G61065, AT1G62220, AT1G62420, AT1G62780, AT1G62863, AT1G63720, AT1G64140, AT1G64142, AT1G64150, AT1G64470, AT1G65120, AT1G65570, AT1G65690, AT1G65920, AT1G66553,
AT1G66760, AT1G67020, AT1G67300, AT1G67360, AT1G67785, AT1G67792, AT1G67856, AT1G68110, AT1G68400, AT1G69460, AT1G69470, AT1G69480, AT1G69570, AT1G70280, AT1G70650, AT1G71080, AT1G71090, AT1G72020, AT1G72030, AT1G72100, AT1G72250, AT1G72570, AT1G72820, AT1G73020, AT1G73160,
AT1G73480, AT1G73885, AT1G74290, AT1G75050, AT1G75140, AT1G75490, AT1G75770, AT1G76380, AT1G76870, AT1G77030, AT1G77090, AT1G77093, AT1G77370, AT1G77420, AT1G77480, AT1G77660, AT1G77700, AT1G77940, AT1G79090, AT1G79100, AT1G79630, AT1G79780, AT1G80120, AT2G01023, AT2G01275,
AT2G01920, AT2G03130, AT2G03700, AT2G03810, AT2G04046, AT2G04100, AT2G04800, AT2G04810, AT2G05786, AT2G05790, AT2G12190, AT2G14800, AT2G14850, AT2G16230, AT2G16240, AT2G16245, AT2G17350, AT2G17360, AT2G18193, AT2G18540, AT2G19790, AT2G20250, AT2G20480, AT2G21130, AT2G21300,
AT2G21380, AT2G21510, AT2G23100, AT2G23110, AT2G24410, AT2G24420, AT2G25330, AT2G26200, AT2G26511, AT2G27310, AT2G27630, AT2G28140, AT2G28490, AT2G28625, AT2G28780, AT2G29170, AT2G29180, AT2G29510, AT2G29605, AT2G30766, AT2G32020, AT2G32415, AT2G33180, AT2G33705, AT2G33847,
AT2G34186, AT2G34190, AT2G35680, AT2G35820, AT2G36650, AT2G36916, AT2G36920, AT2G37050, AT2G37240, AT2G38000, AT2G38025, AT2G38610, AT2G38660, AT2G38820, AT2G38905, AT2G39170, AT2G39860, AT2G40120, AT2G40200, AT2G41160, AT2G41312, AT2G42040, AT2G42270, AT2G42360, AT2G42640,
AT2G42750, AT2G42920, AT2G43120, AT2G43320, AT2G43945, AT2G44360, AT2G44400, AT2G44660, AT2G44920, AT2G44940, AT2G45685, AT2G45820, AT2G46000, AT2G46200, AT2G46520, AT2G46640, AT2G46787, AT2G46930, AT2G47350, AT2G47660, AT3G02468, AT3G02480, AT3G03290, AT3G03341, AT3G03350,
AT3G03440, AT3G03890, AT3G04010, AT3G04020, AT3G04250, AT3G04470, AT3G04640, AT3G04860, AT3G05500, AT3G05510, AT3G06760, AT3G06780, AT3G06895, AT3G07250, AT3G08636, AT3G08640, AT3G08762, AT3G08840, AT3G08910, AT3G08930, AT3G09570, AT3G10250, AT3G10260, AT3G10415, AT3G10595,
AT3G11150, AT3G11405, AT3G11770, AT3G12000, AT3G12010, AT3G12012, AT3G12320, AT3G13227, AT3G13510, AT3G14280, AT3G14330, AT3G14340, AT3G14360, AT3G14560, AT3G14595, AT3G15220, AT3G15240, AT3G15250, AT3G15251, AT3G15280, AT3G15290, AT3G15357, AT3G15520, AT3G15605, AT3G15640,
AT3G15810, AT3G15940, AT3G16350, AT3G17250, AT3G17520, AT3G17530, AT3G18210, AT3G18215, AT3G18420, AT3G18430, AT3G19274, AT3G19500, AT3G20710, AT3G20720, AT3G21530, AT3G22710, AT3G22910, AT3G24780, AT3G24929, AT3G25640, AT3G27025, AT3G27809, AT3G28700, AT3G30300, AT3G31051,
AT3G44704, AT3G44713, AT3G44716, AT3G45230, AT3G45420, AT3G45450, AT3G45730, AT3G48070, AT3G48230, AT3G48510, AT3G48515, AT3G48660, AT3G48800, AT3G48810, AT3G49270, AT3G49440, AT3G49720, AT3G49810, AT3G50751, AT3G51180, AT3G51750, AT3G52220, AT3G52230, AT3G52470, AT3G53040,
AT3G53370, AT3G54000, AT3G54100, AT3G54310, AT3G54360, AT3G54366, AT3G54460, AT3G55570, AT3G55640, AT3G56350, AT3G56360, AT3G56370, AT3G56580, AT3G57540, AT3G57590, AT3G57880, AT3G58640, AT3G59052, AT3G59200, AT3G59490, AT3G59500, AT3G59765, AT3G59780, AT3G60090, AT3G60200,
AT3G60340, AT3G60410, AT3G60540, AT3G60690, AT3G60730, AT3G61690, AT3G61826, AT3G61827, AT3G62260, AT3G62380, AT3G62450, AT3G63070, AT3G63480, AT4G00030, AT4G01575, AT4G01671, AT4G01870, AT4G02360, AT4G02370, AT4G08039, AT4G10780, AT4G11985, AT4G12130, AT4G12340, AT4G12432,
AT4G12617, AT4G12840, AT4G12850, AT4G14290, AT4G14300, AT4G14310, AT4G14315, AT4G16146, AT4G16155, AT4G16550, AT4G16650, AT4G16660, AT4G16970, AT4G17560, AT4G17720, AT4G17940, AT4G18450, AT4G18950, AT4G19820, AT4G21010, AT4G21020, AT4G21930, AT4G22180, AT4G22320, AT4G23420,
AT4G23432, AT4G24200, AT4G26910, AT4G27415, AT4G27657, AT4G28564, AT4G29090, AT4G29420, AT4G30240, AT4G30970, AT4G30975, AT4G32105, AT4G32920, AT4G33170, AT4G33180, AT4G33540, AT4G33800, AT4G33840, AT4G33890, AT4G33980, AT4G35360, AT4G35370, AT4G35589, AT4G37850, AT4G38700,
AT4G39040, AT4G39130, AT4G39404, AT4G39550, AT4G39700, AT4G40011, AT4G40065, AT4G40070, AT5G01170, AT5G01850, AT5G02220, AT5G02730, AT5G02740, AT5G03110, AT5G03140, AT5G03995, AT5G04500, AT5G04920, AT5G05220, AT5G05240, AT5G05250, AT5G05480, AT5G05965, AT5G05985, AT5G06970,
AT5G06980, AT5G07315, AT5G07730, AT5G07810, AT5G08075, AT5G08110, AT5G08505, AT5G08510, AT5G08670, AT5G08680, AT5G09940, AT5G09995, AT5G10070, AT5G10080, AT5G10340, AT5G10740, AT5G10745, AT5G10950, AT5G11620, AT5G12090, AT5G12980, AT5G13100, AT5G13240, AT5G13900, AT5G13920,
AT5G14011, AT5G14370, AT5G15190, AT5G15265, AT5G15948, AT5G15950, AT5G16140, AT5G16200, AT5G16210, AT5G16375, AT5G16500, AT5G16520, AT5G16800, AT5G17795, AT5G17950, AT5G18190, AT5G18200, AT5G18320, AT5G18470, AT5G19120, AT5G19810, AT5G20190, AT5G20670, AT5G21960, AT5G22580,
AT5G22730, AT5G22970, AT5G23470, AT5G23989, AT5G24750, AT5G25210, AT5G25790, AT5G26600, AT5G28262, AT5G33399, AT5G33406, AT5G35525, AT5G35660, AT5G36210, AT5G37478, AT5G37910, AT5G40040, AT5G40340, AT5G41100, AT5G42092, AT5G42290, AT5G42740, AT5G42957, AT5G42960, AT5G43830,
AT5G44080, AT5G44310, AT5G44540, AT5G45280, AT5G45630, AT5G46417, AT5G46420, AT5G47130, AT5G47180, AT5G47530, AT5G47900, AT5G48385, AT5G48640, AT5G48650, AT5G50335, AT5G50360, AT5G50361, AT5G50970, AT5G51340, AT5G51812, AT5G52070, AT5G52430, AT5G52530, AT5G52980, AT5G52990,
AT5G53010, AT5G53030, AT5G53045, AT5G53220, AT5G53710, AT5G53720, AT5G54300, AT5G54340, AT5G54365, AT5G54370, AT5G55070, AT5G55840, AT5G56100, AT5G56240, AT5G57300, AT5G57310, AT5G57785, AT5G60000, AT5G60010, AT5G60930, AT5G60940, AT5G61630, AT5G61820, AT5G61830, AT5G61910,
AT5G61920, AT5G63087, AT5G63380, AT5G64710, AT5G65290, AT5G65300, AT5G65370, AT5G65920, AT5G66800, AT5G66900, AT5G67410, ATAF1, ATAF2, ATL4, AtLEA4-1, ATMAK3, ATOEP16-2, AtS40-3, BAG7, BAM1, BAM7, BAP2, BAT5, BBX9, BEH1,
BEH2, BEH4, BGAL16, BGAL17, BGL2, BGLU43, bHLH38, BHLH92, BIM2, BIP3, BMY3, BOA, BON3, BRG2, BRG3, BRH1, BRM, BTI3, BTS, BUB3.1, BUG22, BZIP28, CAC3, CAT7, CAX3,
CAX7, CBF1, CBL1, CBL2, CBL9, CDKB1;2, CH1, CHAT, CHX12, CIPK12, CIPK15, ckl12, CKX5, CLS, CNGC4, COL4, COL5, COR15B, CPN20, Cpn60beta3, CPSF100, cPT1, CPUORF47, CRA1, CRF6,
CRR2, CRT1a, CRT1b, CRY3, CSLA03, CSLG1, CSLG2, CSLG3, CSY3, CYCD3;3, CYCP2;1, CYP707A1, CYP707A3, CYP81H1, CYP84A4, CYP97A3, DABB1, DAR6, DDL, DEK1, DFB, DGD1, DIN9, DIP2, DL1E,
dNK, DPMS3, DREB2B, DTA2, DVL21, ECA4, EDA12, EDA8, EDL3, EDM2, EIF4G, ELF5A-3, EMB1303, emb1692, EMB3126, EMB3135, ENOC, ENODL11, ENP, EPC1, ERD1, ERD14, ERD9, ERF11, ESE1,
ETFQO, FAP1, FAR1, FaTA, FBH3, FBW2, FD4, FdC2, FEI1, FEI2, FER2, FEZ, FHL, FIB, FLA18, FLA8, ftsh10, G2484-1, G3Pp4, GALS2, GAPCP-2, GASA2, GAUT7, GBF1, GBF3,
GC5, GCL1, GER3, GIP1, GLP4, GLU1, GolS2, GPAT7, GRF3, GRF9, GSL1, GSTF3, GSTL3, GSTU1, GT72B1, GTE3, GYRB2, HA11, HAC12, HB17, HCF106, HHP2, HIS1-3, HL, HMGB4,
HRB1, Hrd1B, HSD6, HTA7, HTA8, HVA22D, IAA5, ICK1, IMPA-9, IMPL2, INT1, IPT1, IPT7, IQD31, IRT1, ITPK1, JAL33, JAZ3, JAZ7, KDTA, KEA3, KPHMT1, KUP5, LAX3, LBD10,
LBD20, LBD31, LCD1, LEA14, LEA4-5, LHCA2, LHCA4, LIG6, LOG3, LOG4, LOG6, LPPgamma, LPR1, LpxA, LSM3B, MAN7, MBD11, MDAR1, MEE65, MGP3, MIOX1, MIPS1, MIR156b, MIR156h, MIR164a,
MIR164c, MIR396b, MIR447c, MIR777, MIR858a, MPK7, MPK9, MS1, MSRB4, MTM1, MTP11, MUR3, MYB12, MYB19, MYB34, MYB56, MYB73, MYB77, MYB83, MYB85, MYC2, NAC019, NAC102, NAD-ME2, NAI1,
NAP1;4, NDF5, NDPK1, NF-YA3, NF-YC10, NF-YC2, NGA4, NOP10, NOXY2, NP3, NPX1, NTF2A, NTMC2T6.2, NUDX14, NUDX19, NUDX25, NYC1, OEP6, OFP4, OLEO1, OLEO3, OPT2, OPT3, ORTHL, P1R3,
PAH1, PAKRP1, PAO3, PBRP, PDCB4, PDH-E1 BETA, PDIL1-3, PDS1, PEI1, PEX22, PGLCT, PGM3, PHO2, Phox3, PID, PIRL9, PLAT3, PLP9, PLS, PMH1, PMSR1, PMSR4, POP1, PP2-A15, PP2-B11,
PP2-B15, PP2CA, PP2CG1, PQL3, PRA1.A2, PRA8, PRF3, PRK, PRN, PRP1, PRR9, PRXCA, PSAE-2, PSAH-1, PSRP4, PSY1, PUB19, PUB25, PUB26, PUB29, PUB43, PUMP1, PUP16, PYL1, PYL2,
RABA2b, RAD23A, RAD23C, RAP2.6, RbcX1, RBL3, RBOHB, RD26, RGP1, RGP2, RHD4, RIC7, RKD5, RKP, RLP29, RNEE/G, ROC1, ROC5, ROPGEF4, ROT4, RPAC43, RPE, RPL23AA, rps15ae, RPS5B,
RPT1A, RR5, RRF, RRP41, RRTF1, RSH3, RSZ21, RTFL6, RVE8, SAC9, SAF1, SAG20, SAMBA, SAMDC, SAT32, SAUR36, SCPL11, scpl16, SCPL49, SD3, SDF2, SDG40, SDH2-3, SDN2, SDS,
SEC, SEP1, SEP3, SFH12, SIR, SKIP1, SKIP2, SKP2A, SLD1, SLK2, smB, SMO2-2, SNF7.1, SNI1, SNRK2.7, SOS1, SOT18, SP1L4, SPD1, SPDS1, SPT, SQE3, SRF4, SRFR1, STZ,
SWI1, SWN, SYP132, SYP23, SYP52, TAPX, TET14, TET3, TET4, TFIIIA, TH1, TIC, TIFY7, TMAC2, TOPP3, TOPP7, TOR1, TOZ, TPD1, TPPF, TPPI, TPR15, TRFL5, TRZ1, TSB2,
TT4, TUA4, TUB7, U3B, U49.1, UBC18, UBQ10, UGT73B4, UGT73B5, UGT75B2, UGT78D3, UGT85A2, UGT85A3, UGT85A5, UGT85A7, UMAMIT23, UMAMIT24, UNE7, UP6, UPF3, UVI4, UVI4-LIKE, VAT1, VEL1, VIM1,
VIM4, VIM5, VPS35A, VPS46.2, VSR1, VTI1B, WIP1, WIP2, WIP3, WOX4, WRI1, WRKY12, WRKY39, WRKY43, WRKY51, WRKY62, WRKY7, WRKY8, XK-1, XLG3, XT2, XTH7, Y14, YLS5, YUC9

Regulon: BMY2 binding targets
Family: BES1
Product: beta-amylase 2
GEO sample: GSM1925152
